Thickening of the lateral border of the scapula
Homo sapiens, Human Phenotype Ontology gene annotations

Identifier: HP:0006650
Synonyms: Thickening of the lateral border of the shoulder blade
Parent terms: is a Abnormal scapula morphology

Genes with this phenotype in their diseases (1):
- LMX1B (LIM homeobox transcription factor 1 beta): nail-patella syndrome (OMIM:161200)
